action myoclonus-renal failure syndrome
Homo sapiens, GenCC gene-disease validity submissions

Identifier: MONDO:0009699

Genes (1):
- SCARB2 (scavenger receptor class B member 2): definitive (autosomal recessive, Ambry Genetics); strong (autosomal recessive, Labcorp Genetics (formerly Invitae)) PMID:18308289 PMID:18424452; supportive (autosomal recessive, Orphanet) PMID:26677510; definitive (autosomal recessive, Natera)
